positive regulation of transdifferentiation
Caenorhabditis elegans, Gene Ontology annotations

Any process that activates or increases the frequency, rate or extent of transdifferentiation.

Identifier: GO:1903620
Synonyms: up regulation of transdifferentiation; up-regulation of transdifferentiation; upregulation of transdifferentiation
Parent terms: is a positive regulation of cell differentiation; is a regulation of transdifferentiation
Regulates: positively regulates transdifferentiation
Aspect: biological process
Evidence codes: IMP mutant phenotype

Genes annotated directly (1):
- ztf-11 (Zinc finger protein ztf-11): involved in, IMP PMID:31386623
